GO term: succinate-CoA ligase (ADP-forming) activity
Species: Canis lupus familiaris
Database: Gene Ontology annotations
Description: Catalysis of the reaction: ATP + succinate + CoA = ADP + succinyl-CoA + phosphate.
Identifier: GO:0004775
Parent terms: is a succinate-CoA ligase activity
Aspect: molecular function
Evidence codes: IBA biological aspect of ancestor; IEA electronic annotation; ISS sequence or structural similarity

Genes annotated directly (2):
- SUCLA2 (succinate-CoA ligase ADP-forming subunit beta): enables, IEA; IBA; ISS
- SUCLG1 (succinate-CoA ligase GDP/ADP-forming subunit alpha): enables, IEA; IBA

Shown not to apply (1):
- SUCLG2 (succinate-CoA ligase GDP-forming subunit beta): enables, IBA
